GOBP_REGULATION_OF_INTRACELLULAR_STEROID_HORMONE_RECEPTOR_SIGNALING_PATHWAY
Mus musculus, MSigDB 2026.2.Mm, GO biological process

regulation of intracellular steroid hormone receptor signaling pathway

Exact source: GO:0033143

Members (91):
- Strn3 (striatin, calmodulin binding protein 3)
- Lats1 (large tumor suppressor)
- Ncor1 (nuclear receptor co-repressor 1)
- Phb2 (prohibitin 2)
- Thap11 (THAP domain containing 11)
- Ncoa3 (nuclear receptor coactivator 3)
- Crebrf (CREB3 regulatory factor)
- Rhoa (ras homolog family member A)
- Park7 (Parkinson disease (autosomal recessive, early onset) 7)
- Ghrhr (growth hormone releasing hormone receptor)
- Nodal (nodal growth differentiation factor)
- Ncor2 (nuclear receptor co-repressor 2)
- Ddrgk1 (DDRGK domain containing 1)
- Skp2 (S-phase kinase-associated protein 2)
- Cnot2 (CCR4-NOT transcription complex, subunit 2)
- Pten (phosphatase and tensin homolog)
- Trp63 (transformation related protein 63)
- Tcf21 (transcription factor 21)
- Uba5 (ubiquitin-like modifier activating enzyme 5)
- Foxa1 (forkhead box A1)
- Lmo3 (LIM domain only 3)
- Pias2 (protein inhibitor of activated STAT 2)
- Sfrp1 (secreted frizzled-related protein 1)
- Rnf14 (ring finger protein 14)
- Akap13 (A kinase anchor protein 13)
- Calr (calreticulin)
- Rnf6 (ring finger protein (C3H2C3 type) 6)
- Clock (clock circadian regulator)
- Ar (androgen receptor)
- Cdk12 (cyclin dependent kinase 12)
- Ufsp2 (UFM1-specific peptidase 2)
- Nr3c1 (nuclear receptor subfamily 3, group C, member 1)
- Srarp (steroid receptor associated and regulated protein)
- Kmt2d (lysine (K)-specific methyltransferase 2D)
- Foxp1 (forkhead box P1)
- Cnot1 (CCR4-NOT transcription complex, subunit 1)
- Cnot3 (CCR4-NOT transcription complex, subunit 3)
- Pak1 (p21 (RAC1) activated kinase 1)
- Foxh1 (forkhead box H1)
- Prmt2 (protein arginine N-methyltransferase 2)
- Wbp2 (WW domain binding protein 2)
- Cyp7b1 (cytochrome P450, family 7, subfamily b, polypeptide 1)
- Bmal1 (basic helix-loop-helix ARNT like 1)
- Safb2 (scaffold attachment factor B2)
- Zbtb7a (zinc finger and BTB domain containing 7a)
- Kank2 (KN motif and ankyrin repeat domains 2)
- Kdm5d (lysine demethylase 5D)
- Per1 (period circadian clock 1)
- Igf1 (insulin-like growth factor 1)
- Parp1 (poly (ADP-ribose) polymerase family, member 1)
- Fshr (follicle stimulating hormone receptor)
- Cry1 (cryptochrome circadian regulator 1)
- Vps11 (VPS11, CORVET/HOPS core subunit)
- Dnaaf4 (dynein axonemal assembly factor 4)
- Ntrk2 (neurotrophic tyrosine kinase, receptor, type 2)
- Shq1 (SHQ1 homolog (S. cerevisiae))
- Vps18 (VPS18 CORVET/HOPS core subunit)
- Zfp366 (zinc finger protein 366)
- Psmc3ip (proteasome (prosome, macropain) 26S subunit, ATPase 3, interacting protein)
- Isl1 (ISL1 transcription factor, LIM/homeodomain)
- Src (src proto-oncogene, non-receptor tyrosine kinase)
- Lbh (limb-bud and heart)
- Usp26 (ubiquitin specific peptidase 26)
- Ddx5 (DEAD box helicase 5)
- Ppp5c (protein phosphatase 5, catalytic subunit)
- Phb1 (prohibitin 1)
- Carm1 (coactivator-associated arginine methyltransferase 1)
- Hdac6 (histone deacetylase 6)
- Cry2 (cryptochrome circadian regulator 2)
- Ncoa2 (nuclear receptor coactivator 2)
- Hdac2 (histone deacetylase 2)
- Ube2i (ubiquitin-conjugating enzyme E2I)
- Esr2 (estrogen receptor 2 (beta))
- Heyl (hairy/enhancer-of-split related with YRPW motif-like)
- Sirt1 (sirtuin 1)
- Tcf7l2 (transcription factor 7 like 2, T cell specific, HMG box)
- Brca1 (breast cancer 1, early onset)
- Hmga2 (high mobility group AT-hook 2)
- Hdac1 (histone deacetylase 1)
- Med1 (mediator complex subunit 1)
- Ufm1 (ubiquitin-fold modifier 1)
- Dab2 (disabled 2, mitogen-responsive phosphoprotein)
- Nr0b1 (nuclear receptor subfamily 0, group B, member 1)
- Bdnf (brain derived neurotrophic factor)
- Ep300 (E1A binding protein p300)
- Trim68 (tripartite motif-containing 68)
- Smarca4 (SWI/SNF related, matrix associated, actin dependent regulator of chromatin, subfamily a, member 4)
- Gh (growth hormone)
- Gm42742
- Cnot9 (CCR4-NOT transcription complex, subunit 9)
- Ufl1 (UFM1 specific ligase 1)
